# craniosynostosis 2

Organism: Rattus norvegicus
Source: Alliance of Genome Resources disease annotations
Evidence codes: IEA electronic annotation

A craniosynostosis characterized by a highly variable craniosynostosis with frontal bossing, turribrachycephaly and cloverleaf skull anomaly that has material basis in heterozygous mutation in the MSX2 gene on chromosome 5q35.

Associated genes (1):
- Msx2 (msh homeobox 2): implicated via orthology, IEA based on MSX2 (Hsa)

Identifier: DOID:0061009
Synonyms: craniosynostosis, Boston-type; craniosynostosis, type 2; craniosynostosis, Warman-type; CRS2; CSB; Warman-Mulliken-Hayward syndrome
Parent terms: is a autosomal dominant disease; is a visual epilepsy; is a syndrome; is a craniosynostosis
